STAG3L1 (Homo sapiens): relations recorded in curated interaction databases

STAG3L1 interacts with ACTL6B (BioGRID) [PMID 33961781]; AGTRAP (BioGRID) [PMID 25416956]; HNRNPL (BioGRID) [PMID 28611215].